# PCGF6

Organism: Homo sapiens
Source: Harmonizome dataset Pathway Commons Protein-Protein Interactions
Set type: interacting protein
Association: protein-protein associations from low-throughput or high-throughput protein-protein interaction data
Measurement: association by data aggregation

polycomb group ring finger 6. The protein encoded by this gene contains a RING finger motif, which is most closely related to those of polycomb group (PcG) proteins RNF110/MEL-18 and BMI1. PcG proteins are known to form protein complexes and function as transcription repressors. This protein has been shown to interact with some PcG proteins and act as a transcription repressor. The activity of this protein is found to be regulated by cell cycle dependent phosphorylation. Alternatively spliced transcript variants encoding different isoforms have been identified. [provided by RefSeq, Jul 2008] (NCBI Entrez Gene Database, 84108)

Genes (126):
ALYREF, ASAP1, BCLAF1, BMI1, CBX3, CBX4, CBX6, CBX7, CBX8, CCDC158, CDK7, CENPF, CHAMP1, CHD7, CSNK2A1, CSNK2A2, CSNK2B, DCAF7, DGKZ, DIMT1, E2F6, EED, ELAVL1, EP300, ERCC6,
ESCO2, FBL, FER, GTPBP4, H1-1, H2AC4, H2BC1, H2BC3, H4C6, HDAC1, HLF, HMGN5, HSP90AA1, HSP90AB1, HSPA1B, HSPA5, IGF2BP1, IGF2BP2, IGF2BP3, ILF2, ILF3, KDM5D, KHDRBS2, KIF20B, KRI1,
KRR1, L3MBTL2, LIG3, LTV1, MAX, MGA, MKI67, MOV10, NBN, NFIL3, NOP2, NPM1, NRF1, NUCLEOLIN, OGA, PCGF1, PCGF2, PCGF3, PCGF5, PDCD11, PEX10, PHC1, PHC2, PHC3, PKHD1L1,
PNMA1, PPAN, PRKAB1, PUM3, RACK1, RAD17, RAD18, RING1, RNF17, RNF2, RUVBL2, RYBP, SAXO6, SETD2, SFN, SLC25A5, SMC3, SMG1, SPAG9, SPECC1, SRBD1, SS18L1, STAMBPL1, STAU1, TFDP1,
TPR, TSR1, TULP3, UBC, UBE2U, UBE4A, UBR1, USP2, USP20, USP21, WDHD1, WDR5, YAF2, YBX1, YBX3, YTHDC2, YWHAB, YWHAE, YWHAG, YWHAH, YWHAQ, YWHAZ, ZCCHC3, ZFR, ZNF546,
ZNF717

Link: http://www.ncbi.nlm.nih.gov/gene/84108
